vaniprevir
Homo sapiens, Probes & Drugs

Targets (9):
- ADORA3 (adenosine A3 receptor): biochemical pActivity 4.9
- GAG-POL: inhibitor
- TBXA2R (thromboxane A2 receptor): cellular pActivity 4.53
- KRAS (KRas proto-oncogene, GTPase): inhibitor; biochemical pActivity 9.01; drug target
- ADRA1A (adrenoceptor alpha 1A): cellular pActivity 4.53
- KDR (kinase insert domain receptor): biochemical pActivity 4.79
- CTSS (cathepsin S): biochemical pActivity 4.11
- CHRM1 (cholinergic receptor muscarinic 1): cellular pActivity 4.63
- PTGS1 (prostaglandin-endoperoxide synthase 1): biochemical pActivity 4.57
